# carbohydrate transmembrane transport

Organism: Dictyostelium discoideum
Source: Gene Ontology annotations
Aspect: biological process
Evidence codes: IEA electronic annotation

The process in which a carbohydrate is transported across a membrane.

Genes annotated directly: involved in, IEA (6):
- DDB_G0283155 (hypothetical protein)
- DDB_G0286235 (hypothetical protein)
- tmem144B (transmembrane protein 144 B)
- DDB_G0287763 (hypothetical protein)
- DDB_G0287613 (hypothetical protein)
- tmem144A (transmembrane protein 144 A)

Further genes annotated to more specific terms (2):
DDB_G0277773, symA

Identifier: GO:0034219
Synonyms: carbohydrate membrane transport; transmembrane carbohydrate transport
Parent terms: is a carbohydrate transport; is a transmembrane transport
Child terms with annotated genes: monosaccharide transmembrane transport (2)
